Organism: Saccharomyces cerevisiae S288C
Source: Alliance of Genome Resources disease annotations
Evidence codes: IEA electronic annotation

Associated genes (2):
- RAD28 (Rad28p): implicated via orthology, IEA based on ERCC8 (Hsa)
- RAD26 (DNA-dependent ATPase RAD26): implicated via orthology, IEA based on ERCC6 (Hsa)

Disease: UV-sensitive syndrome
A skin disease characterized by photosensitivity and liver spots (solar lentigines).
Identifier: DOID:0060240
Parent terms: is a autosomal recessive disease; is a syndrome; is a photosensitivity disease
